Organism: Homo sapiens
Source: miEAA, NPInter precursor

microRNAs (1):
hsa-mir-150

microRNA set: NONHSAG034845
